MP_DECREASED_FACIAL_BONE_NUMBER
Mus musculus, MSigDB 2026.2.Mm, Mammalian Phenotype Ontology

a reduction in the number of facial bones

Exact source: MP:0030385

Members (65):
Ski Mn1 Alx1 Gli2 Tmem107 Hat1 Smad2 Ctnnb1 Arl6 Tfap2a Ift140 Ccn2 Chrd Nkx3-2 Gtf2ird1 Sp8 Bnc2 Mnt Pdgfra Gjb2 Gpc3 Psph Wdr19 Alkbh1 Pgap1
Lpar4 Ptch1 Apc Eya1 Trps1 Pou3f3 Nubp2 Hspg2 Vax1 Mks1 Tgfb2 Zic5 Prrx1 Fgfr2 Gsc Dkk1 Dph1 Foxi3 Ctnnbip1 Ndst1 Disp1 Tbx1 Gldc Irf6 Foxh1
Foxc1 Crkl Tcof1 Dyrk2 Flvcr1 Hyal2 Apaf1 Nosip Foxc2 Runx2 Otx2 Six1 Edn1 Lmo4 Msx1
